Organism: Homo sapiens
Source: ChEA3 tissue library, breast
Content: genes co-expressed with the factor in samples of this tissue

Co-expressed genes (300):
MXD1 PTPN12 TAB2 STX11 RIOK3 NFE2L2 ZBTB34 BACH1 LILRA1 KDM6A LRRC8D UBE2J1 AIF1 KLF11 C19orf38 RHBDD1 PELI2 RNF38 MTMR10 FOXN2 ANO6 ABLIM1 CDC42SE2 CLCN3 TLR1
SESTD1 RNF111 AHR FOXJ2 SLMAP RIT1 TCF12 CREB1 LMO2 FCER1G C9orf72 SNN BNIP2 VWA8 ARHGEF3 CPEB4 CTSS PELI1 ATF2 RNF141 YTHDF3 GSK3B TES UBXN2B IL1RN
LILRB2 KLF5 CLEC4A PLEK ADAM10 USP25 PIK3CG RP11-1113L8.6 AFF1 WDR44 CLEC12A MPEG1 PRDM2 TUT7 MAPK1 MOB1B SIRPB1 BCL2A1 MTCO3P23 TRAF6 POLR2M HCAR3 MBNL1 P2RY1 GLT1D1
CRKL MTRNR2L6 HIPK3 ZNF518B LGALSL G3BP2 AQP9 GNAQ RP11-925D8.3 LATS1 FCN1 STRN RNF144B LCP2 ADAM17 USF3 OTUD4 CD1D AC006946.12 IFNGR1 WASL SEC24A CYRIA MTND3P12 MNDA
CXCR1 NCF2 BRWD3 FOXJ3 S100A12 ABI1 MTM1 PIP5K1B VNN2 EFCAB14 TENT2 EIF4EP1 ACVR1 USP12 MOB1A RYBP KCTD9P1 P2RY13 VSIR MBNL2 TJP1 KIF2A EIF4G3 LCA5 PILRA
CNST EIF4E3 PCGF5 RNASE2 ADD3 MEF2A ATE1 ATP11B RFX3 AGO4 PROK2 CELF2 MTPN TBC1D15 AGFG1 LEPROT SLC9A9 SIGLEC9 AKIRIN2 RP11-571F15.2 MAP4K5 WASF3 RAB8B MAPRE2 YPEL5
COBLL1 LRRC25 PJA2 LILRB3 SELL SNRK SLC71A1 GABPA LYZ SMAD1 RNASE6 LYSMD3 DNAJC19P5 PSTPIP2 TREM1 DENND4C VPS4B XPR1 GCOM1 OSBPL11 NPL RP11-272L13.4 PIKFYVE STX7 FBXO7
NCKAP1 CTTNBP2NL GUCY1B1 SKAP2 ZBTB21 SUSD1 TEC MORC3 QKI ACP3 TET2 ARHGAP21 CREB5 ITGB3 NAB1 RP11-330C7.3 FNDC3A DAPK1 RAPGEF2 CAMK2D MAP3K2 CLINT1 RHOA CASP3 MTHFD2L
EPB41 BEX4 LMBRD1 HIVEP1 ARL6IP5 TNF PCNP CYBB ADGRG3 PHKB SLC7A7 RIPK2 IRF2 LHFPL2 SH3GLB1 SHOC2 STON2 MTRNR2L8 TPP1 CDC14B MFAP3L OCLM PPM1B DDI2 MAP3K8
RAP1B GAREM1 MCEMP1 TMEM50A PTAFR VNN1 CSNK2A2 ZFX RP11-550F7.1 USP3 FOXO1 IRAK3 AC079325.6 TAB3 PKN2 APOBEC3A LIMS1 KIF1B VCPIP1 LRRC37A15P STK24 MTND5P32 SLC10A7 ARK2N MAP3K5
TLK1 TLR8 FPR1 TM6SF1 TRPC6 HIGD1A RP1-229K20.5 WDR48 RAB4A SSH2 RBM18 DAPP1 TBC1D23 NFIL3 ZC3H7A PPTC7 CASP1 NCOA4 SH3BGRL2 ETV3 DAB2 FGR KIAA1671 RASSF2 WDFY1
P2RX1 PPP1CB AFF4 CEACAM4 FBXL4 SERINC1 MTRNR2L7 BMP6 CLEC4D FCHO2 RCBTB2 BTBD3 NXT2 LGALS2 FLI1 DDX3X PLAGL2 ISCA1 RP2 SEPTIN2 DYNLT3 CDKN2D KLHL24 CD244 KLHL2

Transcription factor: KLF3 (KLF transcription factor 3)
